Organism: Homo sapiens
Source: Harmonizome dataset InterPro Predicted Protein Domain Annotations
Set type: protein domain
Association: protein-protein domain associations by sequence similarity to domain signatures
Measurement: association by computational motif search

Genes (15):
ACAD10, ACAD11, ACAD8, ACAD9, ACADL, ACADM, ACADS, ACADSB, ACADVL, ACOX1, ACOX2, ACOX3, ACOXL, GCDH, IVD

Gene list: Acyl-CoA dehydrogenase/oxidase C-terminal
Link: https://www.ebi.ac.uk/interpro/entry/IPR009075
